# NKX2-6 (NK2 homeobox 6)

Organism: Homo sapiens
Source: ChEA3 tissue library, adipose
Content: genes co-expressed with the factor in samples of this tissue

Co-expressed genes (300):
IGHVII-44-2, MAGEC2, GAGE12F, GAGE12G, MAGEA6, MAGEA12, MAGEA3, GAGE12C, GAGE12D, CSAG1, MAGEA1, GAGE2A, PRAME, FAM133A, MCIDAS, TYRP1, CT45A10, PAGE1, GAGE2E, GAGE13, PASD1, DSCR4, MAGEA11, MAGEA2B, IGHV7-40,
CSAG2, RP11-402P6.12, MDK, MEIOB, MAGEA10, TUFMP1, CYP26A1, CT45A1, NPBWR1, SLC27A6, COLEC10, TSPY5P, CT83, CTD-2134P3.2, MGAT5B, NEFH, FOXR2, CT45A5, VENTXP5, KRT81, DRD2, ITGA3, SPANXD, CT45A3, CCNJL,
MAGEC1, MRPL45P1, CYP2S1, LHX1, CSAG4, SAGE1, CD44, EN2, PRDM13, TPTE, RP11-215A19.2, HOMER2P1, NKX2-4, NR1H4, MAGEA2, GAGE12J, IGHVII-33-1, TFAP2A, TRPA1, DSCR8, PLEKHG4B, SPANXB1, PKM, EEF1A2, DNER,
TP53TG3C, COX6CP13, RP11-167P23.2, C1QL1, HTR7, GAGE1, L1CAM, HS6ST3, CH17-53B9.2, SPANXA1, SPANXA2, CIMIP2C, SPANXC, PIEZO2, UGT3A2, RP11-570J4.1, IGHVIII-38-1, RXFP3, TMEM82, NPTX1, FBXL21P, STRA6, RP11-114H23.3, KRT86, RHOBTB3,
ENPP7, BAGE5, STMN3, TGM2, TEX13C, GBX1, ARL14EPL, AC133551.1, FAM8A2P, SSX6P, GDF1, DLK1, GTSF1, TDRD9, NLRP4, TUBA3C, CFHR4, AC103563.3, GAGE10, CACNG6, TOX2, CELSR1, LYPD6B, F12, ETV4,
IGHV3-36, IGHV3-47, ADRA1D, DLL3, SYNGR3, RP11-408E5.4, RP11-341D18.2, CXorf49, CXorf49B, LZTS1, ABCC4, SEPTIN4, SLC25A24P2, RP1-273G13.2, GAPDHP14, NF1P10, CPA4, SCG2, FZD9, ACY3, ESX1, DGAT2L7P, CT47A7, PPM1E, XAGE1A,
TNFSF11, AC103563.4, OSMR, RP11-540B6.3, AC005336.5, CACNG4, MAGEA5P, FTLP12, ICAM5, TAS2R38, ENO1, HYOU1, RP11-811I15.1, NPY, CACNG7, DUX4L35, ADGRE1, TUBB, IGSF3, B4GALNT4, CH17-60O17.1, TES, CEACAM18, OR52E6, FAM169A,
IGHV3-38, HTR2C, ITGA2, IGHV3-41, RP11-462H3.2, SFRP1, C1QL4, GABRA2, DLK2, GBX2, HS6ST2, DUSP9, MAP3K9, CFAP77, RMI2, VANGL2, PDZD4, KRT8P7, RARB, NEUROG2, RP11-313M3.1, HPS3, BAGE2, CCNB1, FLNA,
SULT4A1, HCN2, HSP90AB1, B3GNT3, ALX4, CCNO, KIF20A, APBA2, LAPTM4B, CSAG3, AGRN, DNAAF3, MATCAP2, DAP, ENTPD8, DEPDC1B, GANAB, DKK3, LHX8, HSPA5, RP11-540B6.2, RPS6P8, PDIA4, CDC25C, RP11-411G2.1,
SEL1L3, TEX19, AHCYP8, LL0XNC01-116E7.4, HOXC13, NXF2, CBX2, NBPF6, XAGE2, SOX9, AC103563.2, ANKRD63, SHROOM2, OOEP, PODXL2, HSPA9, IGF2BP1, TEX15, QRFPR, APOBEC3F, MED15P6, F2R, DZIP1, NSUN7, MAP7D2,
TOP2A, CT55, CLPSL2, PRNP, EPOP, C4B_2, APOBEC3B, CH17-60O17.11, IGHVII-44-2D, CCT5, DHDH, OBSCN-AS1, CNNM1, SLC45A2, KCNH3, CERS1, HOXD13, GINS1, SEPTIN8, DIAPH3, TM9SF2, KIF4A, GABRA3, TPX2, ELOVL2,
WNT6, NFYAP1, RPRML, PAFAH1B3, LMNB1, FOXRED2, FBXO16, OGDHL, SNRPCP14, GOT2, TERT, KRT18, SSX9P, AP003385.2, NR2F1, RP11-370I10.4, CDCA5, NOX3, GPR156, TUBB2B, TMEM229B, CCNA1, DLX1, BAZ1B, TAF6
